Organism: Canis lupus familiaris
Source: Gene Ontology annotations
Aspect: molecular function
Evidence codes: IEA electronic annotation

Genes annotated directly (2):
- PYGL (glycogen phosphorylase L): enables, IEA
- PNP: enables, IEA

Further genes annotated to more specific terms (1):
- APRT (adenine phosphoribosyltransferase)

GO term: purine nucleobase binding
Binding to a purine nucleobase, an organic nitrogenous base with a purine skeleton.
Identifier: GO:0002060
Synonyms: purine base binding
Parent terms: is a nucleobase binding
Child terms with annotated genes: adenine binding (1)
